Organism: Homo sapiens
Source: Harmonizome dataset GeneSigDB Published Gene Signatures
Set type: PubMedID
Association: gene-PubMedID associations by PubMedID of publication reporting gene signature
Measurement: association by data aggregation

Genes (24):
IGF2R GNAS NDN HYMAI MAGEL2 NNAT GRB10 GABRB3 TSSC4 CD81 CDKN1C DCN PAWR ZNF264 UBE3A IMPACT MEG3 DIO3 XIST SGCE HTR2A ASB4 SNRPN IGF2

Gene list: 16319131-table1
Study: PMID:16319131
Link: http://genesigdb.org/genesigdb/signaturedetail.jsp?signatureId=16319131-table1
